Set: PMC5927328-NIHMS77085-supplement-Table S4.xlsx-Table S4A LPS Induced Genes GO-Unnamed 2 IRF6
Species: Homo sapiens
Database: Enrichr library Rummagene transcription factors
Study: PMC5927328
Set type: gene sets mined from supplementary tables of open-access papers
Resource: https://rummagene.com/

Genes (640):
CXCL6, IL7R, TBC1D9, TGFA, PHLDA2, VDR, CD59, LRRC32, PLAU, KLF10, ANTXR2, BCL2L1, PHC2, CTSH, DYSF, RUBCNL, CCL19, GRAP2, CD93, CFAP161, SMIM3, FNDC3B, CCNE2, GCKR, GSDME,
DDIT4, HRH1, MT2A, PLEKHN1, S100A2, EBF1, LHFPL6, ANKRD33B, TOM1, ENPP4, NEU4, KYNU, IVNS1ABP, STAT4, DENND5A, IL2RA, TRPV2, CCL4L1, HPSE, ETV3, RNF19B, PPP1R15A, DUSP2, LILRB5, ELOVL7,
TNFAIP6, AKR1C4, PPP3CC, SERPINB1, SNX9, SEMA4D, CDKN2D, ETV3L, GRAMD1A, CTTN, ADM, ELL2, BASP1, KDM6B, CKB, TREML2, KCNN4, IL1RAP, NRIP3, FGF2, QSOX1, TMCC3, TNIP3, CHI3L1, SLC11A1,
VLDLR, MT1X, SGPP2, F3, NRP1, MAP3K4, RAP2C, MSC, PPP1R16B, SERPINB9, IRAK3, SRC, MICALL1, MICAL2, ZBTB17, IL15, S1PR3, RBM14, CD80, FAM124A, CXCL2, CDC42EP2, STK36, DUSP1, CDYL2,
PF4, CHSY1, MN1, NR3C1, HMGA2, RAI14, SNX25, CCL2, BCAT1, TAMALIN, CYSTM1, ADGRG3, ELL, HEY1, HACD1, BST1, GPX3, ITGA5, EXT1, FAH, KANK1, TMEM273, PKIG, KCNMB1, NLRP12,
FKBP1B, CCL4, BCL2A1, MAGED2, ETV5, PLXNC1, PDGFB, AK4P3, XKR8, STON2, MYO10, EDN1, RETN, CCL7, MARCKS, KIF21B, ITGA1, SBNO2, AK4, GFOD2, MAP4K2, ARL13B, TRIB1, PNP, SLC7A11,
YRDC, LRP8, NDFIP2, ZG16B, SLC25A37, IL19, UBE2S, HS3ST3B1, JMJD6, RANBP2, HYCC1, BTG3, FSCN1, SLAMF1, DGAT2, IL7, ASB2, RNF144B, AZIN1, SH3BGRL2, LILRA4, FLT1, INHBA, CXCL1, CCL3L3,
DUSP4, CAVIN2, ATP13A3, NFKBIA, PTX3, SRGN, BATF3, MEFV, DCUN1D3, THBD, MSANTD3, GBP1, CD226, PRR16, UAP1, MAPKAPK2, CEACAM3, CSF1, STK17B, PGS1, TNFRSF1B, RIPOR2, CHIC2, BMAL2, SLC2A14,
MAOA, SLC2A3, ACOD1, PID1, STEAP3, GADD45B, RTN2, SLC41A2, CD38, LILRA5, S100A8, SOCS2, ADAM8, NDRG1, NOD2, RCAN3, FGFRL1, LIF, FPR1, PLAT, KBTBD8, CCL20, PTGS2, PSD3, CSF3,
ABTB2, ALOX15B, SRD5A1, CRLF2, PIM2, TRIM36, SPATA2L, PTGES, TPST1, BCL6, MICA, NFKB2, DLL4, IL18R1, DSE, EDEM2, CCL18, P4HA2, NKX3-1, RHEBL1, AGO2, MANEAL, TGIF1, LRRC25, SLC20A1,
WNT5A, NBN, DDR1, CCL1, ADORA2A, SPINK1, MYADM, PLSCR1, MYL12B, S100A9, TUBE1, EHD1, MICB, GBP3, SPHK1, RAB33A, NFKBIZ, TRAF3IP2, PLAUR, CASP4, LILRA6, SCN1B, TRAF1, RFTN1, PLGRKT,
LILRA3, TNF, HCK, CXCL5, STX2, TDRD9, SIGLEC14, ADAM19, CCR7, NDP, OSM, AFDN, CD300C, CD274, TRPM2, NINJ1, ETS2, SUCNR1, EGF, BHLHE40, EBI3, CCL3, CD55, TNFRSF12A, NAMPT,
VEGFA, SLC4A8, IL36G, WDR35, CCL23, OLIG2, ARNT2, SPAG1, CFB, SLC2A6, PDCD5, MARCO, IRAK2, GNA15, MMP7, GPR84, SERPINB7, TNIP2, EPB41L3, SVIL, ZSWIM4, ASAP2, SMPDL3A, TLR2, KLF6,
SPATA13, TUBB2A, LYN, SH3PXD2B, HIVEP2, LIPN, SLC7A7, SLC30A4, FERMT2, IL4I1, CCL4L2, RAC2, SLC2A1, LILRB2, SDC4, SQOR, CNBD1, FFAR2, KATNAL1, MCTP2, CD48, STK26, TMEM158, MCL1, CCNA1,
CKAP4, TNFAIP3, AKR1C3, ACTN1, CCL15, NT5E, MCOLN2, FIGNL1, DESI1, NRBP2, CSF2, LACC1, SMOX, DNAJC6, RBM14-RBM4, PNPLA1, DHRS3, GCH1, MTF1, ITPRIP, SIGLEC5, DOCK4, OLIG1, DUSP6, LAIR1,
AKR1C1, BCAS1, SLFN5, ACSL1, IL15RA, OLR1, NDST1, MB21D2, GBP5, OCSTAMP, HSPA13, LAIR2, SOD2, NEFH, SLC7A5, PPIF, CRY1, FSD1L, PANX2, MXD1, LILRA1, AQP9, IRF4, ALOX5AP, CASP5,
PDLIM7, ITM2A, MFSD2A, CCND3, PILRB, INSIG1, C2CD4A, NLRC5, MYO1G, CFAP58, CDC42EP3, TCEAL9, ANXA6, FJX1, KIFC3, GALNT6, TPM4, G0S2, ARFGAP3, RABGEF1, IL10, DYNLT4, LTBP2, THBS1, PDE4B,
CYB5R2, CCDC50, MED12L, LRP11, MMP14, RHBDF2, IL12B, UPP1, MRPL52, TRIB3, LSS, SNX10, TNFAIP8, BATF, SERPINB2, KCNJ15, VCAN, PANX1, ACSL4, SPP1, JAM3, LILRA2, TLNRD1, SLCO4A1, C1QTNF1,
FOSL2, P3H3, MTHFS, CD40, GRB10, MTERF1, IER3, RALGDS, WTAP, CCM2L, GNG11, CEACAM4, LAMP3, STK24, P2RY2, SLC16A7, CSRP2, DENND3, DUSP5, PSMA6, SLAMF7, TMEM131L, PLK3, CYP27B1, SELL,
PDCD1LG2, ICAM1, ZEB1, IRGQ, SLC3A2, HCAR2, FCGR2A, SLC16A10, BAALC, AMPD3, MEI1, STEAP1B, RRAD, RARRES1, HRAS, PROCR, IDO1, RIPK2, LPAR3, CCL3L1, LRIG1, EAF1, GPR132, VAV1, TNFSF4,
PF4V1, SOCS3, KLC2, GYPC, MLKL, METRNL, SNAI1, RUNX3, PLP2, MAMLD1, STING1, ECE1, APBB1, HCAR3, FLNB, LTBP1, HBEGF, ARID3B, SOX5, TNFSF15, SLA, LCP2, CD300E, SOCS1, MCEMP1,
SASH1, VAV3, RFX8, ADA, EREG, TNIP1, LPIN1, UPB1, ST3GAL1, LTB4R, TFPI2, CXCL3, TREM1, SLC24A3, PAG1, ITGB8, MYO1B, HEMGN, N4BP1, PPP1R3B, ACSL5, AKR1C2, LONRF1, CISH, SLC43A3,
DYRK3, DNER, KREMEN1, P2RY6, AGPAT4, RGS16, MAD2L2, HECW2, IL3RA, PPBP, PNMA1, GK5, CFP, SAMSN1, TIMP1, ERCC1, SLC22A4, RILPL2, IL1A, HES1, MMP9, LIMK2, SERPINA1, PDPN, IL24,
CHST15, PEX11G, CMTM5, MYL12A, DUSP16, MAFG, PLXNB1, TXN, GPR68, BID, TUBB, GBP2, CTSV, ZC3H12A, OPTN, NCR1, RASGRP1, LRP10, PDGFA, CSRNP1, SCARF1, NTSR1, PIM1, IL1B, GALNT3,
LILRB1, PFKFB3, SESN2, ATP2C1, CAPG, STX1A, SLC39A8, ACVR1B, ATF4, STEAP1, IL23A, CTSL, RHOH, RASAL3, LRG1, SGMS1, AIG1, FCER1G, CLEC5A, MET, PRDM8, EMILIN1, CALD1, FBXO6, PLD1,
GLIS3, SMS, SH3BP5, PLAC8, LAT2, C2CD4B, ARL6, ABHD17C, VASP, PMP22, TRIP10, HIF1A, ITGAV, B3GNT2, CD14
